iModulon: AmrZ iModulon
Species: Pseudomonas putida KT2440
Database: iModulonDB, dataset precise321
Regulator: AmrZ
Function: Alginate biosynthesis
Category: Structural components
Overlap with the known regulon: precision 100%, recall 9%
Method: independent component analysis of an RNA expression compendium
Expression variance explained: 0.48%

Member genes:
- algA (PP_1277): mannose-6-phosphate isomerase/mannose-1-phosphate guanylyltransferase [Cell wall/membrane/envelope biogenesis]
- algF (PP_1278): Alginate biosynthesis protein AlgF [Cell wall/membrane/envelope biogenesis]
- algJ (PP_1279): Probable alginate O-acetylase AlgJ [Cell wall/membrane/envelope biogenesis]
- algI (PP_1280): Probable alginate O-acetylase AlgI [Cell wall/membrane/envelope biogenesis]
- algL (PP_1281): Alginate lyase [Cell wall/membrane/envelope biogenesis]
- algX (PP_1282): Alginate biosynthesis protein AlgX [Cell wall/membrane/envelope biogenesis]
- algG (PP_1283): poly(beta-D-mannuronate) C5 epimerase [Cell wall/membrane/envelope biogenesis]
- algE (PP_1284): Alginate production protein AlgE [Cell wall/membrane/envelope biogenesis]
- algK (PP_1285): Alginate biosynthesis protein AlgK [Function unknown]
- alg44 (PP_1286): Alginate biosynthesis protein Alg44 [Cell wall/membrane/envelope biogenesis]
- alg8 (PP_1287): Glycosyltransferase alg8 [Cell wall/membrane/envelope biogenesis]
- algD (PP_1288): GDP-mannose 6-dehydrogenase [Cell wall/membrane/envelope biogenesis]
